ARX (aristaless related homeobox)
Homo sapiens, ChEA3 tissue library, prostate

Content: genes co-expressed with the factor in samples of this tissue

Co-expressed genes (300):
CCL3P1, CEBPA, FAM90A3, ZBTB42, CYB561, IGLVI-63, SHROOM3, HOXB13, CBX8, F8A3, CPT1A, GSC, TMEM134, ABCD1, VPS37C, NHSL3, SYNE4, GATA2, RNF208, TBKBP1, SCAND1, SERP1, HID1, FRAT2, ZNF467,
ACY1, PAK4, EEFSEC, ECHDC3, COPG1, LPCAT3, GAMT, NALF2, RHBDD3, HPN, SEC61A1, YIF1B, SLC67A1, UBQLN2, SYNGR2, SNRPN, RAMP1, SMPD1, LDHD, DEAF1, MAGEF1, CCNI, PIERCE1, RTN4RL2, MAGED1,
REPIN1, MMP15, TTLL12, NUDT16L1, PDX1, RGS9BP, CSAG1, CSAG3, MB, SOWAHB, FAM162A, TPRN, NDUFB4, CAMKK1, OSBP, ALOX15, ETV2, PCCB, LRFN1, LRP3, TBX1, RAB3D, KRTCAP3, TUT1, ZBTB7B,
MTARC1, CKB, MME, ZNF703, SOX8, FAM174C, POLRMTP1, DYRK1B, EIF4EBP3, NKIRAS2, CSAG4, CRB3, TNFSF13, EPB41L4B, IL17D, MAGEA2, PIK3R2, RP1-130H16.18, HSD11B2, NUDT16L2P, MAGEA6, PWWP2B, PEX12, SLC26A1, MLLT1,
MKNK2, PEX16, ECH1, NDN, IQANK1, DLG3, NUDT19, PRR7, MID1IP1, LNX2, MCRIP2, WFIKKN1, COQ8A, RAB3A, PRKCD, GSTT2B, MRPL41, EDA, FOXRED2, ERLIN2, PODXL2, NKX3-2, GAL3ST2, FAM174A, SLC43A1,
FRAT1, MAGEA3, ADGRL1, NME5, ATP6V0E2, YWHAE, TCTA, COL26A1, RP11-296P7.4, PDHX, TMEM80, BSPRY, C9orf43, SELENOM, POLR1D, KCNJ11, ZNF213, STX3, SCAMP4, GTF2H2B, FAM120AOS, SERF1B, VASN, TMEM184A, ZIC2,
DHRS13, DIRAS1, KLHL35, PLPP6, MOGAT2, PLPPR2, CNDP2, DDT, ASPHD1, FECH, RP11-178C3.1, MAOA, AP1M2, LYPD8, GABRB3, FANCF, MLST8, ANAPC13, MIF, GTF2H2, TMEM141, ODAD3, MAGEA12, LINGO3, SLC9A2,
GRINA, METTL26, GRK1, LMX1B, TRIM68, NCBP2AS2, EN2, RAB6B, GDF9, PRKD1, CYSRT1, THNSL2, ADCY9, MAGEA2B, MSX2, HOXC13, DUSP8, MPC2, DGKQ, MRPL57, AC007325.4, OVOL2, STXBP5L, KDM6A, PRKACB,
ZIC5, EPHX1, EEF1A2, SLC29A3, RP11-738O11.13, FAM174B, NLRP2, RNF224, NETO1, SLC50A1, BTG1, HPR, OXLD1, GARIN5A, LRRC26, SLC25A10, RAB40C, ABCB6, TMED3, F12, GPRASP2, FAM53A, LARP1, TMEM184C, MAPK8IP2,
MED29, SIGIRR, FNDC10, TLE6, CRYL1, COMT, CD276, DSC1, THEM6, MBLAC2, FOLH1, CACFD1, PAX1, C19orf73, PNMA6A, NRN1, RPS19BP1, PNMA3, ZNHIT2, SRPRB, DCTN4, NEIL2, HTR2C, SEPTIN5, STAP2,
MAPK8IP1, SPG21, CHCHD10, UBE2E2, P3H4, MLX, NHERF1, MPND, ANTKMT, KLHL26, MESP2, PEX5, TALDO1, MBTPS2, FGFRL1, TRAF4, ARF1, AC018755.16, DCAF6, NIPSNAP1, ACAD9, HAGH, ACTL10, C16orf96, ZG16B,
RP11-266L9.4, TKFC, SMKR1, ACSL1, RPL22L1, MAFB, JSRP1, RASSF3, ABCF3, GLOD5, STBD1, TEX264, SLC25A11, MCAT, RP11-174O3.1, GRTP1, HOXC6, ELMO3, SAP18, RPL29, WASF3, ZBTB45, NLGN4X, MIMS2, RNF187
